# utricle

Organism: Danio rerio
Source: FishEnrichr library Anatomy GeneRIF Predicted zscore
Set type: genes predicted for the term from their co-expression with genes already linked to it

Genes (17):
- aldh1a3 (aldehyde dehydrogenase 1 family, member A3)
- atp2b1a (ATPase plasma membrane Ca2+ transporting 1a)
- fgf10a (fibroblast growth factor 10a)
- fgf10b (fibroblast growth factor 10b)
- gdf6a (growth differentiation factor 6a)
- gfi1aa (growth factor independent 1A transcription repressor a)
- kcng4b (potassium voltage-gated channel modifier subfamily G member 4b)
- kremen1 (kringle containing transmembrane protein 1)
- myo6b (myosin VIb)
- osbpl2b (oxysterol binding protein-like 2b)
- otol1a (otolin 1a)
- pax2a (paired box 2a)
- pnrc2 (proline-rich nuclear receptor coactivator 2)
- sfrp1a (secreted frizzled-related protein 1a)
- tbx16 (T-box transcription factor 16)
- tmc1 (transmembrane channel-like 1)
- tmc2a (transmembrane channel-like 2a)
